# GTPase binding

Organism: Homo sapiens
Source: miEAA, miRPathDB GO Molecular function mature

microRNAs (14):
- hsa-miR-1-3p
- hsa-miR-101-3p
- hsa-miR-155-5p
- hsa-miR-191-5p
- hsa-miR-193b-3p
- hsa-miR-196b-5p
- hsa-miR-19a-3p
- hsa-miR-19b-3p
- hsa-miR-203a-5p
- hsa-miR-21-5p
- hsa-miR-30c-5p
- hsa-miR-31-5p
- hsa-miR-424-3p
- hsa-miR-92a-3p
